Organism: Homo sapiens
Source: Harmonizome dataset GO Biological Process Annotations 2015
Set type: biological process

Genes (117):
ACVR1, ADAD1, AFF4, AKT1, ANGPT2, ASPM, ATM, BAX, BBS4, BCL2, BCL2L1, BMP4, CAPZA3, CCNB1IP1, CELF1, CELF4, CEP57, CIB1, CTNNB1, CXCL12, CXCR4, DAZL, DDIAS, DDX20, DDX25,
DEAF1, DHH, DIAPH2, DMC1, DMRT1, DND1, DPY19L2, DZIP1, ERCC1, FANCC, FANCG, FIGLA, FMN2, FNDC3A, FSCN3, GALNTL5, HEXB, HOOK1, HORMAD1, HSPA2, ING2, INHBB, INSL6, JAM3, KASH5,
KIT, KLHL10, KMT2D, LIN28A, MARF1, MEI1, MEI4, MKKS, MLH1, MOV10L1, MSH2, MTOR, NANOS3, NECTIN2, NME5, NOBOX, NUP210L, OCA2, ODF2, PACRG, PANK2, PAQR5, PAQR7, PAQR8, PDILT,
PIWIL1, PIWIL2, PLD6, PRDM1, PRDM14, PRSS42P, PTCHD3, QKI, RAN, RARA, REC8, RNF17, RNF8, RPS6KB1, SIX5, SLIRP, SMAD5, SOHLH1, SPAG6, SPANXB1, SPO11, SRC, STK11, STRA8, STRBP,
TAF4B, TDRD1, TDRD5, TDRD6, TDRD7, TIAL1, TNP1, TRIP13, TSSK1B, TSSK2, WNT4, WT1, YBX2, ZFP42, ZGLP1, ZMYND15, ZP3

Gene set: germ cell development
The process whose specific outcome is the progression of an immature germ cell over time, from its formation to the mature structure (gamete). A germ cell is any reproductive cell in a multicellular organism. (Gene Ontology, GO_0007281)
Link: http://amigo.geneontology.org/amigo/term/GO:0007281
